Transcription factor: SETDB1 (SET domain bifurcated histone lysine methyltransferase 1)
Species: Homo sapiens
Database: ChEA3 tissue library, colon
Content: genes co-expressed with the factor in samples of this tissue

Co-expressed genes (300):
RNASE10, C19orf44, SYCE2, RP11-270C12.3, SLC2A3P4, GDF10, TSSK3, SEPHS1P6, FCRLB, CARS2, THUMPD3P1, SNX25P1, RP11-566K19.5, CNOT6LP1, RP5-892F13.2, RP11-130L8.3, MC5R, TEX101, OR6R2P, TUBE1, SUMO4, BANF1P3, ZNF561, GOLGA8J, KCND1,
PCDHB10, BLZF2P, SHMT1P1, AC002310.11, HOXB4, PEAK3, NPAS4, CDS2, ELP1, AC078899.1, CTD-2158P22.1, EEF1A1P31, LVRN, PRKCE, AARS2, RP11-231C18.3, KLHL26, GPX1P2, RPL6P27, ZBTB44, YY1AP1, KLHL36, ZKSCAN8, CROCCP3, RP11-61N20.3,
AL049829.1, RPS7P11, ZNF211, OLFM2, USP31, NFRKB, TPP2, NF1P9, QRICH2, ZNF623, CEP83, CTCF, SOX15, TP53BP2, YEATS2, RSF1, CTC-359D24.3, NPM1P29, NUDT17, NR2C2, HLCS, FBXW2, GNAQP1, QTGAL, DCAF8,
TOP2B, RPS7P1, EMC3-AS1, NEMP2, KCNA2, FOXO6, SSR4P1, CELF1, BRD7P4, CEP95, FOXD3, AGAP1, CAND2, TCEANC, RSL24D1P1, SYNGR3, ZNF24, RPL32P3, ZZZ3, CDC40, STON1-GTF2A1L, TMEM86A, SETD5, KCNAB1, ARVCF,
WAC, AGO4, RP11-437B10.1, GTF2IRD2P1, SIMC1, PRPF39, ADAR, SHC3, MAP3K7, SESTD1, TRIM58, ERMN, RP11-446E9.1, FAM120A2P, NUP133, LRRC37A17P, TMEM170B, SBF1, USP24, TPR, TOPBP1, RP11-15J10.1, KDM3B, ZMAT1, ZNF496,
CUX2, CH17-64J14.4, LIPT2, SRL, SIN3B, RPL21P122, YPEL1, ZNF236, RBM43, POGK, FAM27E3, ZNF658B, NSD1, ZNF106, MPHOSPH8, RP11-44D5.1, ZNF202, RPL21, CNBP, TENT4A, ZC3H11A, ANAPC4, CSNK2A2, SLTM, FEZ2,
SUPT6H, GIGYF1, ZNF638, DENND11, PARD3, ZNF740, DDX54, RCOR3, EXOC7, SMARCC2, MAGED4, GTF2IP1, VXN, CTD-2207O23.3, CCNY, ZCCHC3, SMAD4, WDR6, DIP2C, NUTM2D, CDON, NUP153, SETD6, ZNF680, WDR37,
SUGT1P1, AHCTF1, INO80, FRMPD1, NINL, MAP3K12, RNF2, C8orf58, ABL1, FAM20B, MED13L, CEP120, DDX42, KANSL3, CAMSAP2, TLK2, OTULIN, FAM149B1, TCAM1P, RPL17, PCDHGB5, PIK3CA, RPS8, RPL5, SFSWAP,
MAP3K10, CHD8, UPF1, LATS1, HNRNPDL, ANKRD33B, ZNF728, DOK6, WDFY3, PIP4K2B, YY1, BTAF1, RPS6KB1, VPS41, POLB, RBM26, BLTP3A, NOTCH2, ZNF385B, TRIM24, BRPF1, DDX24, RFC1, THAP9, TASOR2,
ZNF74, OTUD3, PCF11, ELP2, TRO, FANCM, CASC3, RPL23A, SBNO1, IHO1, MOB1B, MTX3, ZCCHC2, CCDC102A, DGCR8, EFCAB7, RP11-177C12.1, RBSN, WDR33, RNMT, UHRF2, GP1BB, CHD4, H2BC21, CMTR1,
IGF1R, RBM19, SMCHD1, ADAMTS8, RPL12, DDX17, P2RY11, RCCD1, ATG14, DNHD1, MLLT10, ZDHHC17, NUCKS1, TAPT1, ZNF609, RBM6, SENP6, PPM1D, ADGRA3, KIF13A, ZMYM2, MATR3, AMDHD2, MAP3K4, NUP43,
BRAT1, SCAF8, VHL, U2SURP, FAM149A, TSC1, MTOR, MARCHF9, ECPAS, PAFAH1B1, ANAPC5, B4GALT6, ZNF316, RP11-492D6.3, ZBTB39, DCAF16, TARBP1, CUL3, CEP192, PARP6, DDX5, CLEC4E, RPL13A, MED9, CCNB1IP1
